Mesenchymal Cell Bladder CL:0008019
Mus musculus, Enrichr library Tabula Muris

Set type: marker genes of a cell type
Resource: https://tabula-muris.ds.czbiohub.org/

Genes (92):
Fcgrt, Aebp1, Igfbp6, Olfml3, Col6a2, Emp3, Ddr2, Serpinh1, Mxra8, Lsp1, Rbp1, Col12a1, Pcolce, Col16a1, Col5a2, Adam23, Fbn1, Fbln1, C1s1, Rhoc, Axl, Lgals1, Rarres2, Aldh2, Col1a1,
Tuba1a, Ppic, Col1a2, Col6a1, Mfap2, Dcn, Lama2, Htra1, Adamts2, Gadd45g, Nkain4, Loxl1, Calcrl, Fstl1, Kdelr3, Nbl1, Pdgfra, Vim, Pmp22, Col3a1, Bgn, Dkk3, Fbln5, Vcan, Loxl2,
Emilin1, Itih5, Ptgis, Thbs2, Fn1, Lgals9, Nupr1, Fkbp7, Bmp4, Sparc, Colec12, Prelp, Ctsk, Timp2, Cygb, Nid1, Rhoj, Mmp2, Col5a1, Serpinf1, Fxyd1, Plac8, Mgp, Rcn3, Cd248,
Fhl1, Ecm1, C1qtnf1, Tcf21, Fkbp10, Dpysl2, Akap12, Serping1, Podn, Ifitm3, Wnt2, Cald1, Hsd11b1, Pltp, Cpxm1, Cd302, Crispld2
